short-chain 2-methyl fatty acyl-CoA dehydrogenase activity
Canis lupus familiaris, Gene Ontology annotations

Catalysis of the reaction: Catalysis of the reaction: a short-chain 2-methyl fatty acyl-CoA + H+ + oxidized [electron-transfer flavoprotein] = a short-chain (2E)-2-methyl-2-enoyl-CoA + reduced [electron-transfer flavoprotein].

Identifier: GO:0003853
Parent terms: is a short-chain fatty acyl-CoA dehydrogenase activity
Aspect: molecular function
Evidence codes: IEA electronic annotation

Genes annotated directly (2):
- ACAD8 (acyl-CoA dehydrogenase family member 8): enables, IEA
- ACADSB (acyl-CoA dehydrogenase short/branched chain): enables, IEA
